laminin-6 complex
Homo sapiens, Enrichr library Jensen COMPARTMENTS

Set type: proteins located in a subcellular compartment
Resource: http://compartments.jensenlab.org/

Genes (10):
COL17A1 COL7A1 DR1 DST HSPG2 ITGA6 LAMA3 LAMB3 NID1 PLEC
